# generalized epilepsy with febrile seizures plus 1

Organism: Danio rerio
Source: Alliance of Genome Resources disease annotations
Evidence codes: IEA electronic annotation

A generalized epilepsy with febrile seizures plus that has material basis in heterozygous mutation in SCN1B on chromosome 19q13.11.

Associated genes (3):
- si:ch211-225p5.8 (si:ch211-225p5.8): implicated via orthology, IEA based on SCN1B (Hsa)
- scn1bb (sodium channel, voltage-gated, type I, beta b): implicated via orthology, IEA based on SCN1B (Hsa)
- scn1ba (sodium channel, voltage-gated, type I, beta a): implicated via orthology, IEA based on SCN1B (Hsa)

Identifier: DOID:0111302
Synonyms: GEFS+1; GEFSP1; GEFS, type 1; generalised epilepsy with febrile seizures plus 1; generalised epilepsy with febrile seizures plus type 1; generalized epilepsy with febrile seizures plus, type 1
Parent terms: is a generalized epilepsy with febrile seizures plus
